# Gonadoblastoma

Organism: Homo sapiens
Source: Enrichr library DisGeNET
Set type: genes associated with a disease
Resource: https://www.disgenet.org

Genes (29):
- AMH (anti-Mullerian hormone)
- SRY (sex determining region Y)
- WT1 (WT1 transcription factor)
- CAT (catalase)
- DMRT1 (doublesex and mab-3 related transcription factor 1)
- KDM3A (lysine demethylase 3A)
- AKR1E2 (aldo-keto reductase family 1 member E2)
- INTS13 (integrator complex subunit 13)
- KCNQ1OT1 (KCNQ1 opposite strand/antisense transcript 1)
- IGF2 (insulin like growth factor 2)
- CDKN1C (cyclin dependent kinase inhibitor 1C)
- H19 (H19 imprinted maternally expressed transcript)
- DDX4 (DEAD-box helicase 4)
- TSPY10 (testis specific protein Y-linked 10)
- MAP3K1 (mitogen-activated protein kinase kinase kinase 1)
- TSPY1 (testis specific protein Y-linked 1)
- KTWS (Klippel-Trenaunay-Weber syndrome)
- SLC22A3 (solute carrier family 22 member 3)
- POU5F1 (POU class 5 homeobox 1)
- SOX9 (SRY-box transcription factor 9)
- TSPY3 (testis specific protein Y-linked 3)
- DMRT3 (doublesex and mab-3 related transcription factor 3)
- RBMY1HP (RNA binding motif protein Y-linked family 1 member H, pseudogene)
- KCNQ1 (potassium voltage-gated channel subfamily Q member 1)
- H19-ICR
- FOXL2 (forkhead box L2)
- TSPY4 (testis specific protein Y-linked 4)
- DHH (desert hedgehog signaling molecule)
- NSD1 (nuclear receptor binding SET domain protein 1)
